INSM1 (Homo sapiens): relations recorded in curated interaction databases

INSM1 interacts with CCND1 (BioGRID/HPRD) [PMID 16569215]; HDAC1 (BioGRID/HPRD) [PMID 16569215]; HDAC3 (BioGRID/HPRD) [PMID 16569215]; KDM1A (BioGRID) [PMID 28667074]; MPP3 (IntAct/HPRD) [PMID 16169070]; MYC (IntAct) [PMID 21150319]; MYCN (BioGRID) [PMID 26456864]; SORBS1 (BioGRID/HPRD) [PMID 12079283]; SOST (IntAct) [PMID 22206666]; TUBB3 (BioGRID/HPRD) [PMID 16169070]; TUBB4A (IntAct) [PMID 16169070].